# Slc4a10

Organism: Mus musculus
Source: miEAA, miRTarBase mature

microRNAs (3):
mmu-miR-758-3p, mmu-miR-181a-5p, mmu-miR-297a-5p
